response to aldosterone
Macaca mulatta, Gene Ontology annotations

Any process that results in a change in state or activity of a cell or an organism (in terms of movement, secretion, enzyme production, gene expression, etc.) as a result of an aldosterone stimulus.

Identifier: GO:1904044
Parent terms: is a response to mineralocorticoid; is a response to alcohol; is a response to ketone
Aspect: biological process
Evidence codes: IEA electronic annotation

Genes annotated directly (3):
- SLC12A3 (solute carrier family 12 member 3): involved in, IEA
- STK39 (serine/threonine kinase 39): involved in, IEA
- WNK4 (WNK lysine deficient protein kinase 4): involved in, IEA
